Organism: Gallus gallus
Source: Gene Ontology annotations
Aspect: biological process
Evidence codes: IEA electronic annotation

Genes annotated directly (1):
- EGLN1 (egl-9 family hypoxia inducible factor 1): involved in, IEA

GO term: negative regulation of hypoxia-inducible factor-1alpha signaling pathway
Any process that stops, prevents or reduces the frequency, rate or extent of hypoxia-inducible factor-1alpha signaling pathway.
Identifier: GO:1902072
Synonyms: down regulation of HIF1alpha pathway; down regulation of hypoxia-inducible factor-1alpha signaling pathway; down regulation of hypoxia-inducible factor-1alpha signalling pathway; down-regulation of HIF1alpha pathway; down-regulation of hypoxia-inducible factor-1alpha signaling pathway; down-regulation of hypoxia-inducible factor-1alpha signalling pathway
Parent terms: is a negative regulation of cellular response to hypoxia; is a regulation of hypoxia-inducible factor-1alpha signaling pathway; is a negative regulation of intracellular signal transduction
Regulates: negatively regulates hypoxia-inducible factor-1alpha signaling pathway
